Phenotype: Type 1 fibers relatively smaller than type 2 fibers
Species: Homo sapiens
Database: Human Phenotype Ontology gene annotations
Description: The presence of abnormal muscle fiber size such that type 1 fibers are smaller than type 2 fibers.
Identifier: HP:0003755
Synonyms: Type 1 fibres relatively smaller than type 2 fibres
Parent terms: is a Abnormality of skeletal muscle fiber size

Genes with this phenotype in their diseases (3):
- TPM3 (tropomyosin 3): congenital myopathy 4A, autosomal dominant (OMIM:255310)
- MYL2 (myosin light chain 2): myopathy, myofibrillar, 12, infantile-onset, with cardiomyopathy (OMIM:619424, 13/13)
- MTM1 (myotubularin 1): X-linked centronuclear myopathy (ORPHA:596, very frequent)
